lipopolysaccharide-1,6-galactosyltransferase activity
Escherichia coli K-12, Gene Ontology annotations

Catalysis of the reaction: UDP-galactose + lipopolysaccharide = UDP + 1,6 alpha-D-galactosyl-lipopolysaccharide.

Identifier: GO:0008921
Synonyms: LPS-1,6-galactosyltransferase activity
Parent terms: is a UDP-galactosyltransferase activity
Aspect: molecular function
Evidence codes: IDA direct assay

Genes annotated directly (2):
- waaB (UDP-D-galactose:(glucosyl)lipopolysaccharide-1,6-D-galactosyltransferase): enables, IDA PMID:24479701
- wbbI (beta-1,6-galactofuranosyltransferase WbbI): enables, IDA PMID:17047874
